# Sensorineural hearing loss, bilateral

Organism: Homo sapiens
Source: Enrichr library DisGeNET
Set type: genes associated with a disease
Resource: https://www.disgenet.org

Genes (71):
- ACOX1 (acyl-CoA oxidase 1)
- ACTG1 (actin gamma 1)
- ATP6V0A4 (ATPase H+ transporting V0 subunit a4)
- ATP6V1B1 (ATPase H+ transporting V1 subunit B1)
- CABP2 (calcium binding protein 2)
- CATSPER2 (cation channel sperm associated 2)
- CD164 (CD164 molecule)
- CDH23 (cadherin related 23)
- CEACAM16 (CEA cell adhesion molecule 16, tectorial membrane component)
- CHSY1 (chondroitin sulfate synthase 1)
- CLDN14 (claudin 14)
- COA8 (cytochrome c oxidase assembly factor 8)
- COCH (cochlin)
- COL11A2 (collagen type XI alpha 2 chain)
- DCAF17 (DDB1 and CUL4 associated factor 17)
- DIAPH3 (diaphanous related formin 3)
- DSPP (dentin sialophosphoprotein)
- GJB2 (gap junction protein beta 2)
- GJB6 (gap junction protein beta 6)
- GRXCR2 (glutaredoxin and cysteine rich domain containing 2)
- GTF2E2 (general transcription factor IIE subunit 2)
- IARS2 (isoleucyl-tRNA synthetase 2, mitochondrial)
- IGF1 (insulin like growth factor 1)
- ILDR1 (immunoglobulin like domain containing receptor 1)
- LHX3 (LIM homeobox 3)
- LOXHD1 (lipoxygenase homology PLAT domains 1)
- LRTOMT (leucine rich transmembrane and O-methyltransferase domain containing)
- MARVELD2 (MARVEL domain containing 2)
- MCM2 (minichromosome maintenance complex component 2)
- MITF (melanocyte inducing transcription factor)
- MSRB3 (methionine sulfoxide reductase B3)
- MT-CO1 (mitochondrially encoded cytochrome c oxidase I)
- MT-CO2 (mitochondrially encoded cytochrome c oxidase II)
- MT-CO3 (mitochondrially encoded cytochrome c oxidase III)
- MT-CYB (mitochondrially encoded cytochrome b)
- MT-ND1 (mitochondrially encoded NADH dehydrogenase 1)
- MT-ND5 (mitochondrially encoded NADH dehydrogenase 5)
- MT-ND6 (mitochondrially encoded NADH dehydrogenase 6)
- MT-TC (mitochondrially encoded tRNA cysteine)
- MT-TF (mitochondrially encoded tRNA phenylalanine)
- MT-TK (mitochondrially encoded tRNA lysine)
- MT-TL1 (mitochondrially encoded tRNA leucine 1 (UUA/G))
- MT-TQ (mitochondrially encoded tRNA glutamine)
- MT-TS1 (mitochondrially encoded tRNA serine 1 (UCN))
- MT-TS2 (mitochondrially encoded tRNA serine 2 (AGU/C))
- MT-TV (mitochondrially encoded tRNA valine)
- MT-TW (mitochondrially encoded tRNA tryptophan)
- MYO15A (myosin XVA)
- MYO1C (myosin IC)
- MYO3A (myosin IIIA)
- MYO6 (myosin VI)
- MYO7A (myosin VIIA)
- OTOA (otoancorin)
- OTOF (otoferlin)
- OTOG (otogelin)
- P2RX2 (purinergic receptor P2X 2)
- PCDH15 (protocadherin related 15)
- PJVK (pejvakin)
- POGZ (pogo transposable element derived with ZNF domain)
- S1PR2 (sphingosine-1-phosphate receptor 2)
- SLC17A8 (solute carrier family 17 member 8)
- SLC26A4 (solute carrier family 26 member 4)
- STRC (stereocilin)
- TBC1D24 (TBC1 domain family member 24)
- TECTA (tectorin alpha)
- TMC1 (transmembrane channel like 1)
- TNC (tenascin C)
- TPRN (taperin)
- TRPV4 (transient receptor potential cation channel subfamily V member 4)
- USH1C (USH1 protein network component harmonin)
- WHRN (whirlin)
